Organism: Xenopus laevis
Source: Gene Ontology annotations
Aspect: cellular component
Evidence codes: IDA direct assay; IEA electronic annotation; ISS sequence or structural similarity

Genes annotated directly (1):
- chfr.L (checkpoint with forkhead and ring finger domains, E3 ubiquitin protein ligase L homeolog): located in, IDA PMID:15467728; IEA

Genes annotated directly: located in, IEA (41):
- ankrd2.L (ankyrin repeat domain 2 (stretch responsive muscle) L homeolog)
- ankrd2.S (ankyrin repeat domain 2 (stretch responsive muscle) S homeolog)
- ark2c.L (arkadia (RNF111) C-terminal like ring finger ubiquitin ligase 2C L homeolog)
- ark2c.S (arkadia (RNF111) C-terminal like ring finger ubiquitin ligase 2C S homeolog)
- casp8ap2.L (caspase 8 associated protein 2 L homeolog)
- casp8ap2.S (caspase 8 associated protein 2 S homeolog)
- chek2.L (checkpoint kinase 2 L homeolog)
- chfr.S (checkpoint with forkhead and ring finger domains, E3 ubiquitin protein ligase S homeolog)
- daxx.L (death-associated protein 6 L homeolog)
- hmbox1.L (homeobox containing 1 L homeolog)
- hmbox1.S (homeobox containing 1 S homeolog)
- khnyn.L (KH and NYN domain containing L homeolog)
- khnyn.S (KH and NYN domain containing S homeolog)
- mapk7.L (mitogen-activated protein kinase 7 L homeolog)
- mtor.L (mechanistic target of rapamycin kinase L homeolog)
- n4bp1.S (nedd4 binding protein 1 S homeolog)
- nbn.L (nibrin L homeolog)
- patl1.L (protein associated with topoisomerase II homolog 1 L homeolog)
- ppargc1a.L (PPARG coactivator 1 alpha L homeolog)
- ppargc1a.S (PPARG coactivator 1 alpha S homeolog)
- pten.L (phosphatase and tensin homolog L homeolog)
- pten.S (phosphatase and tensin homolog S homeolog)
- rfwd3.L (ring finger and WD repeat domain 3 L homeolog)
- rfwd3.S (ring finger and WD repeat domain 3 S homeolog)
- rnf111.L (ring finger protein 111 L homeolog)
- rnf111.S (ring finger protein 111 S homeolog)
- rnf4.L (ring finger protein 4 L homeolog)
- rnf4.S (ring finger protein 4 S homeolog)
- rpa1.L (replication protein A1 L homeolog)
- sqstm1.L (sequestosome 1 L homeolog)
- sumo1.L (small ubiquitin like modifier 1 L homeolog)
- sumo1.S (small ubiquitin like modifier 1 S homeolog)
- sumo3.L (small ubiquitin like modifier 3 L homeolog)
- tenm2.L (teneurin transmembrane protein 2 L homeolog)
- usp7.L (ubiquitin specific peptidase 7 (herpes virus-associated) L homeolog)
- usp7.S (ubiquitin specific peptidase 7 (herpes virus-associated) S homeolog)
- zc3h12a.L (zinc finger CCCH-type containing 12A L homeolog)
- zc3h12a.S (zinc finger CCCH-type containing 12A S homeolog)
- zc3h12b.L (zinc finger CCCH-type containing 12B L homeolog)
- zc3h12b.S (zinc finger CCCH-type containing 12B S homeolog)
- zc3h12c.L (zinc finger CCCH-type containing 12C L homeolog)

Genes annotated directly: located in, ISS (5):
- smc6.L (structural maintenance of chromosomes 6, gene 1 L homeolog)
- nsmce2.L (NSE2 (MMS21) homolog, SMC5-SMC6 complex SUMO ligasee L homeolog)
- klhl20.L (kelch like family member 20 L homeolog)
- atr.L (ATR serine/threonine kinase L homeolog)
- smc5.S (structural maintenance of chromosomes 5 S homeolog)

Genes annotated directly: located in, ISS; IEA (4):
n4bp1.L, rpa2.L, rpa2.S, tdp2.S

GO term: PML body
A class of nuclear body; they react against SP100 auto-antibodies (PML, promyelocytic leukemia); cells typically contain 10-30 PML bodies per nucleus; alterations in the localization of PML bodies occurs after viral infection.
Identifier: GO:0016605
Synonyms: ND10; PML NB; PML nuclear body
Parent terms: is a nuclear body
